Organism: Homo sapiens
Source: miEAA, GO Annotations indirect mature

microRNAs (1):
- hsa-miR-335-5p

microRNA set: regulation of presynaptic cytosolic calcium ion concentration (GO:0099509)
